GO term: fatty acid beta-oxidation using acyl-CoA dehydrogenase
Species: Dictyostelium discoideum
Database: Gene Ontology annotations
Description: A fatty acid beta-oxidation pathway in which the initial step of each oxidation cycle, which converts an acyl-CoA to a trans-2-enoyl-CoA, is catalyzed by acyl-CoA dehydrogenase; the electrons removed by oxidation pass through the respiratory chain to oxygen and leave H2O as the product. Fatty acid beta-oxidation begins with the addition of coenzyme A to a fatty acid, and ends when only two or three carbons remain (as acetyl-CoA or propionyl-CoA respectively).
Identifier: GO:0033539
Parent terms: is a fatty acid beta-oxidation
Aspect: biological process
Evidence codes: IBA biological aspect of ancestor

Genes annotated directly (3):
- etfa (electron transfer flavoprotein alpha subunit): involved in, IBA
- etfb (electron transfer flavoprotein beta subunit): involved in, IBA
- gcdh (glutaryl-CoA dehydrogenase): involved in, IBA
